GAD Gene-Disease Associations
Organism: Homo sapiens
Source: Harmonizome
Gene-disease associations curated from genetic association studies

ERCC1, ERCC2, XRCC1, XRCC3 (leukemia; lung cancer; oropharyngolaryngeal cancers; laryngeal cancer; bladder cancer; disease cluster belonging to disease group cancer (Genetic Association Database))
CD1A, CD1B, CD1C, CD1D, CD1E (pulmonary disease, mycobacterium malmoense; disease cluster belonging to disease group cardiovascular (Genetic Association Database))
STX1A (diabetes mellitus, type 2; glucose intolerance; obesity; overweight; disease cluster belonging to disease group metabolic (Genetic Association Database))
APOE, AQP4, IL1B, KCNJ10 (temporal lobe epilepsy)
BRCA1, BRCA2, TP53 (carcinoma; ovarian neoplasm; ovarian neoplasms; disease cluster belonging to disease group cancer (Genetic Association Database))
CETP (high plasma cetp activity.; disease cluster belonging to disease group other (Genetic Association Database))
CFTR (azoospermia; cystic fibrosis; disease cluster belonging to disease group reproduction (Genetic Association Database))
AR (androgen-independent prostate cancer; disease cluster belonging to disease group cancer (Genetic Association Database))
ADRB1, GNB3 (arrhythmias, cardiac; heart failure; disease cluster belonging to disease group cardiovascular (Genetic Association Database))
AGT (microangiopathy- related cerebral damage (marcd); disease cluster belonging to disease group other (Genetic Association Database))
ADRB2 (respiratory airway resistance; disease cluster belonging to disease group unknown (Genetic Association Database))
PDE11A (acromegaly; adenoma; pituitary neoplasms; disease cluster belonging to disease group cancer (Genetic Association Database))
ADRB1 (chronic renal failure; hypertrophy, left ventricular; kidney failure, chronic; left ventricular hypertrophy; ventricular dysfunction, left; disease cluster belonging to disease group renal (Genetic Association Database))
LEPR (body mass index and waist circumference; disease cluster belonging to disease group metabolic (Genetic Association Database))
DEFB1 (hiv infections; pregnancy complications, infectious; viremia; disease cluster belonging to disease group infection (Genetic Association Database))
HLA-DRB1 (x-linked adrenoleukodystrophy; A leukodystrophy that disrupts the breakdown of very-long-chain fatty acids resulting in progressive brain damage, failure of the adrenal glands and eventually death. (Human Disease Ontology, DOID_10588))
TLR4 (systemic inflammatory hyporesponsiveness; disease cluster belonging to disease group immune (Genetic Association Database))
HLA-DRB1 (apoplexy; femur head necrosis; stroke; disease cluster belonging to disease group unknown (Genetic Association Database))
HFE (anemia; hemoglobinopathies; iron overload; thalassemia; disease cluster belonging to disease group unknown (Genetic Association Database))
FCGR3A (rheumatoid arthritis; psoriatic arthritis; disease cluster belonging to disease group immune (Genetic Association Database))
CCR5 (hiv infections; hypersensitivity, delayed; [x]human immunodeficiency virus disease; disease cluster belonging to disease group infection (Genetic Association Database))
F11 (heterozygous factor xi deficiency; disease cluster belonging to disease group other (Genetic Association Database))
FCGR2B (lupus erythematosus, systemic; malaria; systemic lupus erythematosus; disease cluster belonging to disease group immune (Genetic Association Database))
PTPN22 (autoimmune diseases; rheumatic diseases; rheumatism; disease cluster belonging to disease group immune (Genetic Association Database))
HLA-DQB1, HLA-DRB1, HLA-DRB3 (abortion, habitual; pregnancy complications; disease cluster belonging to disease group reproduction (Genetic Association Database))
HLA-DQB1, HLA-DRB1 (diabetes mellitus; weight gain; disease cluster belonging to disease group unknown (Genetic Association Database))
HLA-DQB1, HLA-DRB1 (autoimmune thyroiditis; diabetes mellitus, insulin-dependent; diabetes mellitus, type 1; graves disease; graves' disease; thyroiditis, autoimmune; disease cluster belonging to disease group immune (Genetic Association Database))
AQP4 (brain edema; brain injuries; disease cluster belonging to disease group neurological (Genetic Association Database))
MECP2 (x-linked mental retardation; disease cluster belonging to disease group other (Genetic Association Database))
CYP1A1 (oral squamous cell carcinoma; An oral cavity cancer that has_material_basis_in squamous cells. (Human Disease Ontology, DOID_0050866))
